ABarapppaa
Caenorhabditis elegans, Alliance of Genome Resources curated wild-type expression

embryonic cell

Identifier: WBbt:0006074
Parent terms: is a embryonic cell

Genes expressed here (2):
- elt-6 (Transcription factor elt-6): (Nematoda Life Stage, in situ reporter) PMID:11532911
- egl-18 (Putative transcription factor egl-18): (Nematoda Life Stage, in situ reporter) PMID:11532911
